Transcription factor: Arntl (basic helix-loop-helix ARNT like 1) (part 1 of 4)
Species: Mus musculus
Database: TFLink, small- and large-scale evidence

Targets (11660):
1500011B03Rik, 1600014C23Rik, 1700010I14Rik, 1700012B07Rik, 1700020L13Rik, 1700056E22Rik, 1700064H15Rik, 1700102P08Rik, 1700113H08Rik, 1810010H24Rik, 1810024B03Rik, 1810062G17Rik, 2010109A12Rik, 2010315B03Rik, 2210016L21Rik, 2310009B15Rik, 2310022A10Rik, 2310033P09Rik, 2310057M21Rik, 2310061I04Rik, 2410002F23Rik, 2510039O18Rik, 2610021A01Rik, 2700049A03Rik, 2810021J22Rik,
2810408A11Rik, 2900026A02Rik, 3110001I22Rik, 3110070M22Rik, 3300002I08Rik, 4833439L19Rik, 4921504E06Rik, 4930408O17Rik, 4930447C04Rik, 4930503L19Rik, 4930519P11Rik, 4930523C07Rik, 4930524J08Rik, 4930535I16Rik, 4930544D05Rik, 4930553M12Rik, 4930558K02Rik, 4930583I09Rik, 4931422A03Rik, 4933406P04Rik, 4933424G06Rik, 4933427D14Rik, 4933430I17Rik, 6330409D20Rik, 6430548M08Rik,
6430550D23Rik, 6820408C15Rik, 8030441M13Rik, 9130213A22Rik, 9130230L23Rik, 9330161L09Rik, 9430015G10Rik, 9530068E07Rik, A1bg, A1cf, A2m, A330017A19Rik, A530084C06Rik, A730061H03Rik, A730071L15Rik, A830005F24Rik, A930002H24Rik, A930004D18Rik, A930033H14Rik, AA474408, Aaas, Aacs, Aadac, Aadat, Aagab,
Aak1, Aamdc, Aamp, Aar2, Aars1, Aars2, Aarsd1, Aasdh, Aasdhppt, Aass, Aatf, Aatk, AB124611, Abat, Abca1, Abca16, Abca17, Abca3, Abca4, Abca5, Abca6, Abca8a, Abca8b, Abcb10, Abcb1a,
Abcb4, Abcb6, Abcb8, Abcb9, Abcc1, Abcc10, Abcc12, Abcc2, Abcc3, Abcc4, Abcc5, Abcc6, Abcd1, Abcd2, Abcd3, Abcd4, Abce1, Abcf1, Abcf2, Abcf3, Abcg1, Abcg2, Abcg4, Abcg5, Abcg8,
Abhd10, Abhd11, Abhd12, Abhd13, Abhd14a, Abhd14b, Abhd15, Abhd16a, Abhd17a, Abhd17b, Abhd17c, Abhd18, Abhd2, Abhd3, Abhd4, Abhd5, Abhd6, Abhd8, Abi1, Abi2, Abitram, Abl1, Abl2, Ablim1, Ablim2,
Abr, Abracl, Abraxas1, Abraxas2, Abtb1, Abtb2, Abtb3, Acaa1a, Acaa1b, Acaa2, Acaca, Acacb, Acad10, Acad11, Acad12, Acad8, Acad9, Acadl, Acadm, Acads, Acadsb, Acadvl, Acap2, Acap3, Acat1,
Acat2, Acbd4, Acbd5, Acbd6, Acbd7, Accs, Acd, Ace, Acer1, Acer2, Acer3, Ache, Acin1, Ackr2, Acly, Acmsd, Acnat1, Acnat2, Aco1, Aco2, Acod1, Acot11, Acot12, Acot13, Acot2,
Acot4, Acot7, Acot8, Acot9, Acox1, Acox2, Acox3, Acp1, Acp2, Acp5, Acp6, Acsf2, Acsf3, Acsl1, Acsl3, Acsm3, Acsm5, Acss2, Actb, Actg1, Actl6a, Actn1, Actn3, Actn4, Actr10,
Actr1a, Actr1b, Actr2, Actr3, Actr5, Actr6, Actr8, Actrt3, Acvr1, Acvr1b, Acvr1c, Acvr2a, Acvr2b, Acy1, Acy3, Acyp1, Adam10, Adam11, Adam15, Adam17, Adam1b, Adam22, Adam32, Adam8, Adam9,
Adamts1, Adamts10, Adamts12, Adamts15, Adamts17, Adamts3, Adamts4, Adamts6, Adamts7, Adamtsl2, Adamtsl3, Adamtsl4, Adamtsl5, Adap1, Adap2, Adar, Adarb1, Adat1, Adat3, Adck1, Adck2, Adck5, Adcy10, Adcy2, Adcy7,
Adcy9, Add1, Add3, Adgb, Adgra1, Adgra2, Adgra3, Adgrb2, Adgrd1, Adgre1, Adgre5, Adgrf1, Adgrf3, Adgrl1, Adgrl2, Adgrl3, Adgrv1, Adh1, Adh4, Adh5, Adh6a, Adh7, Adhfe1, Adi1, Adipor1,
Adipor2, Adk, Adnp, Adnp2, Ado, Adora1, Adpgk, Adprh, Adprhl1, Adprm, Adprs, Adra1b, Adra2b, Adrb2, Adrm1, Adsl, Adss1, Adss2, Adtrp, Aebp1, Aebp2, Aen, Afdn, Aff1, Aff4,
Afg1l, Afg2a, Afg3l1, Afg3l2, Afm, Aftph, Agap1, Agap3, Agbl2, Agbl3, Agbl4, Agbl5, Agfg1, Agfg2, Aggf1, Agk, Agl, Agmat, Agmo, Ago1, Ago3, Agpat1, Agpat2, Agpat3, Agpat4,
Agpat5, Agps, Agrn, Agrp, Agt, Agtpbp1, Agtr1a, Agtr1b, Agtrap, Ahctf1, Ahcy, Ahcyl1, Ahcyl2, Ahdc1, Ahi1, Ahnak, Ahsa1, Ahsa2, Ahsg, AI182371, AI854703, AI987944, Aicda, Aida, Aifm1,
Aifm2, Aifm3, Aig1, Aimp1, Aip, Airim, Ajap1, Ajm1, Ajuba, AK157302, Ak2, Ak3, Ak4, Ak5, Ak6, Ak7, Ak9, Akain1, Akap1, Akap10, Akap11, Akap13, Akap17b, Akap5, Akap7,
Akap8, Akap8l, Akap9, Akip1, Akirin1, Akirin2, Akna, Akr1a1, Akr1b1, Akr1b10, Akr1b7, Akr1c13, Akr1c14, Akr1c19, Akr1c21, Akr1d1, Akr1e1, Akr7a5, Akt1, Akt1s1, Akt2, Akt3, Aktip, Alad, Alas1,
Alb, Albfm1, Alcam, Aldh16a1, Aldh18a1, Aldh1a1, Aldh1a3, Aldh1a7, Aldh1l1, Aldh1l2, Aldh2, Aldh3a1, Aldh3a2, Aldh3b1, Aldh4a1, Aldh5a1, Aldh6a1, Aldh7a1, Aldh8a1, Aldh9a1, Aldoa, Aldob, Aldoc, Alg1, Alg10,
Alg11, Alg12, Alg13, Alg14, Alg2, Alg3, Alg5, Alg6, Alg8, Alg9, Alkal1, Alkbh1, Alkbh2, Alkbh3, Alkbh4, Alkbh5, Alkbh6, Alkbh7, Alkbh8, Alms1, Alox5ap, Aloxe3, Alpk1, Alpl, Als2,
Als2cl, Alyref, Alyref2, Amacr, Ambp, Ambra1, Amd1, Amdhd1, Amdhd2, Amfr, Amhr2, Amigo1, Amigo2, Ammecr1l, Amn1, Amot, Amotl1, Amotl2, Ampd2, Ampd3, Amy1, Amz1, Amz2, Anapc10, Anapc11,
Anapc13, Anapc15, Anapc15-ps, Anapc16, Anapc2, Anapc4, Anapc5, Anapc7, Ang, Angel1, Angel2, Angptl1, Angptl3, Angptl4, Angptl8, Ank, Ank1, Ank2, Ank3, Ankar, Ankef1, Ankfy1, Ankhd1, Ankib1, Ankle1,
Ankle2, Ankmy2, Ankra2, Ankrd1, Ankrd10, Ankrd12, Ankrd13a, Ankrd13b, Ankrd13c, Ankrd13d, Ankrd16, Ankrd17, Ankrd2, Ankrd24, Ankrd26, Ankrd27, Ankrd28, Ankrd29, Ankrd35, Ankrd37, Ankrd39, Ankrd40, Ankrd42, Ankrd46, Ankrd48,
Ankrd50, Ankrd52, Ankrd54, Ankrd55, Ankrd6, Ankrd9, Anks1, Anks1b, Anks3, Anks4b, Ankzf1, Anln, Ano10, Ano2, Ano6, Ano7, Ano9, Anp32a, Anp32b, Anp32e, Anpep, Antkmt, Antxr2, Anxa1, Anxa2r2,
Anxa4, Anxa5, Anxa6, Anxa7, Aox1, Aox3, Ap1ar, Ap1b1, Ap1g1, Ap1m1, Ap1m2, Ap1s1, Ap1s2, Ap1s3, Ap2a1, Ap2a2, Ap2b1, Ap2m1, Ap2s1, Ap3b1, Ap3b2, Ap3d1, Ap3m1, Ap3m2, Ap3s1,
Ap3s2, Ap4b1, Ap4e1, Ap4m1, Ap5b1, Ap5m1, Ap5s1, Ap5z1, Apaf1, Apba1, Apba3, Apbb1, Apbb1ip, Apbb2, Apbb3, Apc, Apc2, Apcs, Apeh, Apex1, Apex2, Aph1b, Aph1c, Api5, Apip,
Apln, Aplp2, Apmap, Apoa1, Apoa2, Apoa5, Apob, Apobec1, Apobr, Apoc1, Apoc2, Apoc3, Apoc4, Apoe, Apoh, Apol7a, Apol9b, Apon, Apoo, Appbp2, Appl1, Appl2, Aprt, Aptx, Aqp11,
Aqp12, Aqp2, Aqp3, Aqp5, Aqp8, Aqp9, Aqr, Araf, Arap1, Arap2, Arb2a, Arc, Arel1, Arf1, Arf2, Arf3, Arf4, Arf6, Arfgap1, Arfgap2, Arfgap3, Arfgef1, Arfgef2, Arfgef3, Arfip1,
Arfip2, Arfrp1, Arg1, Arglu1, Arhgap1, Arhgap10, Arhgap11a, Arhgap12, Arhgap17, Arhgap18, Arhgap20, Arhgap21, Arhgap22, Arhgap23, Arhgap24, Arhgap26, Arhgap27, Arhgap28, Arhgap29, Arhgap30, Arhgap31, Arhgap32, Arhgap33, Arhgap35, Arhgap39,
Arhgap4, Arhgap42, Arhgap44, Arhgap45, Arhgap8, Arhgdia, Arhgdig, Arhgef1, Arhgef10, Arhgef10l, Arhgef11, Arhgef12, Arhgef15, Arhgef16, Arhgef18, Arhgef19, Arhgef2, Arhgef26, Arhgef28, Arhgef37, Arhgef39, Arhgef4, Arhgef40, Arhgef7, Arhgef9,
Arid1a, Arid1b, Arid2, Arid3b, Arid4a, Arid4b, Arid5a, Arih1, Arih2, Ark2c, Ark2n, Arl1, Arl10, Arl11, Arl13b, Arl14ep, Arl16, Arl2, Arl2bp, Arl3, Arl4a, Arl4c, Arl4d, Arl5b, Arl6,
Arl6ip1, Arl6ip4, Arl6ip5, Arl6ip6, Arl8a, Arl8b, Armc1, Armc10, Armc2, Armc6, Armc7, Armc8, Armc9, Armcx4, Armcx5, Armh1, Armh3, Arnt, Arpc2, Arpc3, Arpc4, Arpc5, Arpc5l, Arpin, Arpp19,
Arrb1, Arrb2, Arrdc1, Arrdc2, Arrdc3, Arrdc4, Arsa, Arsb, Arsg, Art5, Arv1, Arvcf, Arx, As3mt, Asah1, Asap1, Asap2, Asap3, Asb1, Asb13, Asb14, Asb15, Asb16, Asb3, Asb4,
Asb6, Asb7, Asb8, Ascc1, Ascc2, Ascc3, Ascl4, Asf1a, Asf1b, Asgr1, Asgr2, Ash1l, Ash2l, Asic3, Asic4, Asic5, Asl, Asns, Asnsd1, Aspa, Aspg, Asph, Asphd1, Aspm, Aspscr1,
Asrgl1, Ass1, Aste1, Astn1, Asxl2, Asxl3, Asz1, Atad1, Atad2, Atad2b, Atad3a, Atad5, Atat1, Atcay, Ate1, Atf1, Atf2, Atf3, Atf4, Atf5, Atf6, Atf6b, Atf7, Atf7ip, Atf7ip2,
Atg10, Atg101, Atg12, Atg13, Atg14, Atg16l1, Atg16l2, Atg2a, Atg2b, Atg3, Atg4b, Atg4c, Atg4d, Atg5, Atg7, Atg9a, Atg9b, Atic, Atl1, Atl2, Atl3, Atm, Atmin, Atn1, Atoh1,
Atoh7, Atoh8, Atosa, Atosb, Atox1, Atp10d, Atp11a, Atp11b, Atp11c, Atp13a2, Atp13a3, Atp13a4, Atp1a1, Atp1a3, Atp1a4, Atp1b1, Atp1b3, Atp23, Atp2a2, Atp2b1, Atp2c1, Atp2c2, Atp4a, Atp5f1a, Atp5f1b,
Atp5f1c, Atp5f1d, Atp5f1e, Atp5if1, Atp5mc1, Atp5mc2, Atp5mc3, Atp5me, Atp5mf, Atp5mg, Atp5mj, Atp5mk, Atp5pb, Atp5pd, Atp5pf, Atp5po, Atp6ap1, Atp6ap2, Atp6v0a1, Atp6v0a2, Atp6v0a4, Atp6v0b, Atp6v0c, Atp6v0d1, Atp6v0d2,
Atp6v0e, Atp6v1a, Atp6v1b2, Atp6v1c1, Atp6v1d, Atp6v1e1, Atp6v1f, Atp6v1g1, Atp6v1g2, Atp6v1h, Atp7a, Atp7b, Atp8a1, Atp8a2, Atp8b1, Atp8b2, Atp8b3, Atp8b5, Atp9a, Atpaf1, Atpaf2, Atpsckmt, Atr, Atraid, Atrip,
Atrn, Atrnl1, Atrx, Atxn1, Atxn10, Atxn2, Atxn2l, Atxn3, Atxn7l1, Atxn7l2, Atxn7l3, Atxn7l3b, AU040320, AU041133, Auh, Aunip, Aup1, Aurka, Aurkaip1, Aurkb, Auts2, Avl9, Avpi1, Avpr1a, AW146154,
AW554918, Axdnd1, Axin1, Axin2, AY074887, Azgp1, Azi2, Azin1, Azin2, B230307C23Rik, B2m, B3galnt2, B3galt4, B3galt6, B3gat3, B3gnt2, B3gnt9, B4galnt1, B4galnt4, B4galt1, B4galt3, B4galt5, B4galt6, B4galt7, B4gat1,
B930094E09Rik, B9d1, B9d2, Baat, Babam1, Babam2, Bacc1, Bace1, Bach1, Bach2, Bad, Bag2, Bag3, Bag4, Bag5, Bag6, Bahcc1, Bahd1, Baiap2, Baiap2l1, Bak1, Bambi, Banf1, Banp, Bap1,
Barhl1, Basp1, Batf, Batf2, Batf3, Bax, Baz1a, Baz1b, Baz2a, Baz2b, Bbc3, Bbip1, Bbof1, Bbox1, Bbs1, Bbs10, Bbs12, Bbs2, Bbs5, Bbs7, Bbs9, Bbx, BC016579, BC024139, BC024978,
BC025920, BC029722, BC049762, BC051665, BC106179, Bcam, Bcan, Bcap29, Bcap31, Bcar3, Bcas2, Bcas3, Bcat1, Bcat2, Bccip, Bcdin3d, Bche, Bckdha, Bckdhb, Bckdk, Bcl10, Bcl2, Bcl2a1b, Bcl2l1, Bcl2l11,
Bcl2l12, Bcl2l13, Bcl2l2, Bcl3, Bcl6, Bcl6b, Bcl7a, Bcl7b, Bcl7c, Bcl9, Bcl9l, Bclaf1, Bco1, Bco2, Bcor, Bcorl1, Bcr, Bcs1l, Bdh1, Bdh2, Bdkrb2, Bdnf, Becn1, Bend3, Bend4,
Bend6, Bend7, Best1, Best3, Bet1, Bet1l, Bfar, Bglap3, Bhlha15, Bhlhe40, Bhlhe41, Bhmt, Bhmt2, Bicd2, Bicdl1, Bicdl2, Bid, Bin1, Birc2, Birc3, Birc5, Birc6, Bivm, Blcap, Blm,
Blmh, Blnk, Bloc1s1, Bloc1s2, Bloc1s3, Bloc1s4, Bloc1s5, Bloc1s6, Bltp1, Bltp3a, Blvra, Blvrb, Bmal1, Bmal2, Bmf, Bmi1, Bmp1, Bmp2k, Bmp6, Bmp7, Bmp8a, Bmpr1a, Bmpr1b, Bmpr2, Bms1,
Bmyc, Bnc2, Bnip1, Bnip2, Bnip3, Bnip3l, Bod1, Bod1l, Bok, Bola1, Bola2, Bola3, Boll, Bop1, Bora, Borcs6, Borcs7, Borcs8, Bpgm, Bphl, Bpifb4, Bpifb5, Bpnt1, Bpnt2, Bptf,
Braf, Brap, Brat1, Brca1, Brca2, Brcc3, Brd10, Brd2, Brd3, Brd4, Brd7, Brd9, Brdt, Brf1, Brf2, Bri3, Bri3bp, Brix1, Brme1, Brms1, Brms1l, Brox, Brpf1, Brpf3, Brsk1,
Brsk2, Brwd1, Bscl2, Bsdc1, Bsg, Bsn, Bst1, Bst2, Btaf1, Btbd10, Btbd19, Btbd3, Btbd6, Btbd7, Btbd8, Btbd9, Btc, Btd, Btf3, Btf3l4, Btg1, Btg2, Btg3, Btrc, Bub1,
Bub1b, Bub3, Bud13, Bud23, Bud31, Bysl, Bzw1, Bzw2, C130050O18Rik, C1d, C1galt1, C1galt1c1, C1qbp, C1qc, C1ql1, C1ql4, C1qtnf2, C1qtnf4, C1qtnf6, C1ra, C1rl, C1s1, C2, C2cd2l, C2cd3,
C2cd4a, C2cd5, C3, C3ar1, C4b, C4bp, C5ar2, C6, C730034F03Rik, C8a, C8b, C8g, C9, Ca12, Ca13, Ca14, Ca2, Ca4, Ca5a, Ca5b, Ca6, Ca7, Ca8, Ca9, Caap1,
Cab39, Cab39l, Cabcoco1, Cabin1, Cables2, Cabp1, Cabyr, Cacfd1, Cachd1, Cacna1a, Cacna1d, Cacna1g, Cacna1s, Cacna2d4, Cacnb1, Cacnb2, Cacnb3, Cacnb4, Cacng2, Cactin, Cacul1, Cacybp, Cad, Cadm1, Cadm2,
Cadm4, Cadps2, Cage1, Calcoco1, Calcrl, Cald1, Calm1, Calm2, Calm3, Calml3, Calml4, Caln1, Calr, Calr3, Calu, Camk1, Camk1d, Camk2b, Camk2d, Camk2g, Camk2n1, Camk2n2, Camkk1, Camkk2, Camkmt,
Camkv, Caml, Camsap1, Camsap2, Camsap3, Camta1, Camta2, Cand1, Cand2, Cant1, Canx, Cap1, Capn1, Capn10, Capn15, Capn5, Capn7, Capns1, Caprin1, Caprin2, Capza1, Capza2, Capzb, Card10, Card19,
Carf, Carhsp1, Carinh, Carm1, Carmil1, Carmil3, Carnmt1, Cars1, Cars2, Casc3, Casd1, Cask, Caskin1, Caskin2, Casp1, Casp16, Casp2, Casp3, Casp6, Casp7, Casp8, Casp8ap2, Casp9, Cast, Castor1,
Castor2, Casz1, Cat, Catsper2, Catsperd, Catspere2, Catsperg1, Catsperg2, Catsperz, Cav1, Cavin1, Cavin4, Cbarp, Cbfa2t2, Cbfb, Cbl, Cblc, Cbll1, Cbln1, Cbln3, Cbr1, Cbr3, Cbr4, Cbs, Cbx1,
Cbx2, Cbx4, Cbx5, Cbx6, Cbx7, Cbx8, Cby1, Cc2d1a, Cc2d1b, Ccar1, Ccar2, Ccbe1, Ccdc107, Ccdc112, Ccdc116, Ccdc117, Ccdc12, Ccdc122, Ccdc126, Ccdc127, Ccdc13, Ccdc134, Ccdc136, Ccdc137, Ccdc138,
Ccdc14, Ccdc141, Ccdc146, Ccdc148, Ccdc15, Ccdc150, Ccdc157, Ccdc158, Ccdc159, Ccdc162, Ccdc163, Ccdc167, Ccdc169, Ccdc17, Ccdc170, Ccdc171, Ccdc172, Ccdc174, Ccdc178, Ccdc18, Ccdc180, Ccdc181, Ccdc186, Ccdc191, Ccdc192,
Ccdc22, Ccdc25, Ccdc28a, Ccdc28b, Ccdc3, Ccdc30, Ccdc32, Ccdc34, Ccdc38, Ccdc39, Ccdc40, Ccdc42, Ccdc43, Ccdc47, Ccdc50, Ccdc51, Ccdc57, Ccdc59, Ccdc6, Ccdc61, Ccdc62, Ccdc63, Ccdc66, Ccdc68, Ccdc69,
Ccdc71, Ccdc73, Ccdc74a, Ccdc77, Ccdc78, Ccdc80, Ccdc82, Ccdc85b, Ccdc85c, Ccdc86, Ccdc87, Ccdc88a, Ccdc88c, Ccdc9, Ccdc90b, Ccdc92, Ccdc93, Ccdc97, Ccdc9b, Ccer2, Cchcr1, Cck, Ccl1, Ccl12, Ccl2,
Ccl22, Ccl25, Ccl3, Ccl7, Ccl9, Ccm2, Ccn2, Ccn4, Ccna2, Ccnb1, Ccnb1ip1, Ccnc, Ccnd1, Ccnd2, Ccnd3, Ccndbp1, Ccne1, Ccne2, Ccnf, Ccng1, Ccng2, Ccnh, Ccni, Ccnj, Ccnjl,
Ccnk, Ccnl1, Ccnl2, Ccno, Ccnt1, Ccnt2, Ccny, Ccnyl1, Ccp110, Ccpg1, Ccr10, Ccrl2, Ccs, Ccsap, Ccser1, Ccser2, Cct2, Cct3, Cct4, Cct5, Cct7, Cct8, Ccz1, Cd109, Cd151,
Cd164, Cd1d1, Cd22, Cd244a, Cd24a, Cd274, Cd276, Cd2ap, Cd300ld3, Cd300lf, Cd302, Cd320, Cd34, Cd40, Cd44, Cd46, Cd47, Cd55, Cd55b, Cd59a, Cd59b, Cd6, Cd63, Cd68, Cd82,
Cd8a, Cd9, Cd93, Cd99l2, Cda, Cdadc1, Cdan1, Cdc123, Cdc14a, Cdc14b, Cdc16, Cdc25a, Cdc25b, Cdc26, Cdc27, Cdc34, Cdc37, Cdc37l1, Cdc40, Cdc42, Cdc42bpa, Cdc42bpb, Cdc42bpg, Cdc42ep2, Cdc42ep3,
Cdc42ep4, Cdc42se1, Cdc42se2, Cdc45, Cdc50b, Cdc5l, Cdc6, Cdc7, Cdc73, Cdca2, Cdca3, Cdca4, Cdca5, Cdca7, Cdca7l, Cdca8, Cdcp1, Cdh1, Cdh15, Cdh18, Cdh2, Cdh24, Cdh4, Cdhr1, Cdhr5,
Cdin1, Cdip1, Cdipt, Cdiptos, Cdk10, Cdk11b, Cdk12, Cdk13, Cdk14, Cdk16, Cdk17, Cdk18, Cdk19, Cdk2, Cdk20, Cdk2ap1, Cdk2ap2, Cdk4, Cdk5, Cdk5r1, Cdk5rap1, Cdk5rap2, Cdk5rap3, Cdk6, Cdk7,
Cdk8, Cdk9, Cdkal1, Cdkl1, Cdkl2, Cdkl3, Cdkn1a, Cdkn1b, Cdkn1c, Cdkn2a, Cdkn2aip, Cdkn2c, Cdkn2d, Cdkn3, Cdnf, Cdo1, Cdon, Cdpf1, Cdr2, Cdr2l, Cds1, Cds2, Cdsn, Cdt1, Cdv3,
Cdyl, Cdyl2, Ceacam1, Ceacam20, Cebpa, Cebpb, Cebpd, Cebpg, Cebpz, Cebpzos, Cecr2, Celf1, Celf2, Celf4, Celf6, Celsr3, Cemip, Cemip2, Cenatac, Cend1, Cenpa, Cenpb, Cenpc1, Cenpe, Cenpf,
Cenph, Cenpk, Cenpl, Cenpm, Cenpn, Cenpo, Cenpp, Cenpq, Cenps, Cenpt, Cenpu, Cenpv, Cenpw, Cenpx, Cep104, Cep112, Cep120, Cep128, Cep131, Cep135, Cep152, Cep162, Cep170, Cep170b, Cep19,
Cep192, Cep20, Cep250, Cep290, Cep295, Cep350, Cep44, Cep55, Cep57, Cep57l1, Cep63, Cep68, Cep70, Cep72, Cep76, Cep78, Cep83, Cep85, Cep85l, Cep89, Cep95, Cep97, Cept1, Cercam, Cers2,
Cers5, Cers6, Cert1, Ces1b, Ces1c, Ces1d, Ces1e, Ces1f, Ces1g, Ces2a, Ces2b, Ces2c, Ces2e, Ces2g, Ces2h, Ces3b, Cetn2, Cetn3, Cetn4, Cfap119, Cfap126, Cfap184, Cfap20, Cfap206, Cfap20dc,
Cfap210, Cfap251, Cfap298, Cfap36, Cfap410, Cfap44, Cfap46, Cfap47, Cfap52, Cfap54, Cfap57, Cfap61, Cfap77, Cfap91, Cfap97, Cfap97d1, Cfb, Cfdp1, Cfh, Cfhr1, Cfhr2, Cfi, Cfl1, Cfl2, Cflar,
Cfp, Cgas, Cggbp1, Cgn, Cgnl1, Cgref1, Cgrrf1, Chac1, Chac2, Chadl, Chaf1a, Chaf1b, Champ1, Chchd1, Chchd10, Chchd2, Chchd2l2, Chchd3, Chchd4, Chchd5, Chchd6, Chchd7, Chd1, Chd1l, Chd2,
Chd3, Chd6, Chd7, Chd8, Chd9, Chdh, Chek1, Chek2, Cherp, Chfr, Chga, Chic2, Chid1, Chit1, Chka, Chkb, Chmp1b2, Chmp2a, Chmp2b, Chmp3, Chmp4c, Chmp5, Chmp6, Chmp7, Chn1,
Chordc1, Chp1, Chpf, Chpf2, Chpt1, Chrac1, Chrdl2, Chrm3, Chrm5, Chrna2, Chrna6, Chrna7, Chrnb1, Chrnb4, Chst11, Chst12, Chst13, Chst2, Chst9, Chsy1, Chsy3, Chtf18, Chtf8, Chtop, Chuk,
Churc1, Ciao1, Ciao2b, Ciao3, Ciapin1, Ciart, Cib1, Cib2, Cib3, Cib4, Cibar1, Cibar2, Cic, Cidec, Cilk1, Cilp, Cimip3, Cimip5, Cinp, Cip2a, Cipc, Cirbp, Cirsr, Cisd1, Cisd2,
Cisd3, Cish, Cit, Cited2, Cited4, Ciz1, Ckap2l, Ckap4, Ckap5, Cklf, Ckmt1, Cks1b, Cks2, Clasp1, Clasrp, Clba1, Clcc1, Clcf1, Clcn2, Clcn3, Clcn4, Clcn5, Clcn6, Clcn7, Cldn1,
Cldn12, Cldn14, Cldn16, Cldn18, Cldn3, Cldn34c1, Cldn7, Cldnd1, Clec16a, Clec2d, Clec3a, Clec4a1, Clec4a3, Clec4e, Clec4g, Clhc1, Clic4, Clic5, Clint1, Clip1, Clip2, Clip3, Clk1, Clk2, Clk4,
Cln3, Cln5, Cln6, Cln8, Clns1a, Clock, Clp1, Clpp, Clptm1, Clptm1l, Clpx, Clspn, Clstn1, Clstn3, Clta, Cltb, Cltc, Clu, Cluh, Clybl, Cmas, Cmbl, Cmc1, Cmc2, Cmc4,
Cmip, Cmklr1, Cmpk1, Cmpk2, Cmss1, Cmtm2b, Cmtm4, Cmtm6, Cmtm8, Cmtr1, Cmtr2, Cmya5, CN725425, Cnbd2, Cnbp, Cndp2, Cnep1r1, Cngb1, Cnih3, Cnih4, Cnksr1, Cnksr3, Cnmd, Cnn2, Cnn3,
Cnnm1, Cnnm2, Cnnm3, Cnnm4, Cnot1, Cnot10, Cnot11, Cnot12, Cnot2, Cnot3, Cnot4, Cnot6, Cnot6l, Cnot7, Cnot8, Cnot9, Cnp, Cnppd1, Cnpy2, Cnpy3, Cnst, Cntn1, Cntn2, Cntn4, Cntnap1,
Cntrl, Cntrob, Coa3, Coa4, Coa5, Coa6, Coa7, Coa8, Coasy, Cobl, Cobll1, Cog2, Cog4, Cog5, Cog7, Cog8, Coil, Col12a1, Col15a1, Col18a1, Col19a1, Col1a1, Col23a1, Col26a1, Col27a1,
Col28a1, Col4a2, Col5a3, Col6a2, Col6a5, Col9a3, Colec12, Colgalt2, Colq, Commd1, Commd10, Commd2, Commd3, Commd4, Commd5, Commd6, Commd7, Commd8, Commd9, Comp, Comt, Comtd1, Cop1, Copa, Copb1,
Copb2, Cope, Copg1, Copg2, Coprs, Cops2, Cops3, Cops4, Cops5, Cops6, Cops7a, Cops7b, Cops8, Copz1, Coq10b, Coq2, Coq4, Coq5, Coq6, Coq7, Coq8a, Coq8b, Coq9, Coro1a, Coro1b,
Coro2a, Coro2b, Coro6, Coro7, Cotl1, Cox10, Cox11, Cox14, Cox15, Cox16, Cox17, Cox18, Cox19, Cox20, Cox4i1, Cox5a, Cox5b, Cox5b-ps, Cox6b1, Cox6c, Cox7a1, Cox7a2, Cox7a2l, Cox7c, Cox8a,
Cox8c, Coxfa4, Coxfa4l3, Cp, Cpa6, Cpap, Cpe, Cpeb1, Cpeb2, Cpeb3, Cpeb4, Cped1, Cplane1, Cplane2, Cplx3, Cpm, Cpn1, Cpne3, Cpne5, Cpne7, Cpne8, Cpox, Cpped1, Cpsf1, Cpsf2,
Cpsf3, Cpsf4, Cpsf4l, Cpsf6, Cpsf7, Cpt1b, Cpt2, Cptp, Cpxm1, Crabp2, Cracr2a, Cramp1, Crat, Crb1, Crb2, Crb3, Crbn, Crcp, Creb1, Creb3, Creb3l2, Creb3l3, Crebl2, Crebrf, Crebzf,
Creg1, Creld1, Creld2, Crem, Crhr2, Crip2, Cript, Crisp2, Crk, Crkl, Crlf1, Crlf2, Crlf3, Crls1, Crmp1, Crnkl1, Crocc, Crp, Crtap, Crtc1, Crtc2, Cry1, Cry2, Cryba1, Cryba2,
Crybb3, Crybg1, Crybg2, Crygf, Cryl1, Cryz, Cryzl1, Cryzl2, Cs, Csad, Csde1, Cse1l, Csf1, Csf1r, Csf2ra, Csf2rb2, Csf3r, Csk, Csnk1a1, Csnk1d, Csnk1e, Csnk1g2, Csnk1g3, Csnk2a1, Csnk2a2,
Csnk2b, Cspg5, Cspp1, Csrnp1, Csrnp2, Csrnp3, Csrp1, Csrp2, Csrp3, Cst3, Cst5, Cstad, Cstb, Cstf2, Cstf2t, Cstf3, Ctbp1, Ctbp2, Ctbs, Ctc1, Ctcf, Ctdp1, Ctdsp1, Ctdsp2, Ctdspl,
Ctdspl2, Cth, Ctif, Ctnna1, Ctnna3, Ctnnal1, Ctnnb1, Ctnnbip1, Ctnnbl1, Ctnnd1, Ctns, Ctps1, Ctps2, Ctsa, Ctsb, Ctsc, Ctsd, Ctse, Ctsf, Ctsh, Ctsj, Ctsl, Ctsll3, Ctso, Cttn,
Cttnbp2nl, Ctu1, Ctu2, Ctxn1, Cuedc1, Cul1, Cul2, Cul3, Cul4a, Cul4b, Cul5, Cul7, Cul9, Cuta, Cutal, Cutc, Cux1, Cwc22, Cwc25, Cwc27, Cwh43, Cxadr, Cxcl1, Cxcl10, Cxcl11,
Cxcl12, Cxcl16, Cxcl2, Cxcl5, Cxxc1, Cxxc4, Cxxc5, Cyb561, Cyb561d1, Cyb561d2, Cyb5a, Cyb5b, Cyb5d1, Cyb5d2, Cyb5r1, Cyb5r2, Cyb5r3, Cyb5r4, Cyb5rl, Cybc1, Cyc1, Cycs, Cyhr1, Cyp17a1, Cyp1a1,
Cyp1a2, Cyp1b1, Cyp20a1, Cyp24a1, Cyp26a1, Cyp27a1, Cyp2a12, Cyp2a22, Cyp2a5, Cyp2b10, Cyp2c68, Cyp2c70, Cyp2d10, Cyp2d26, Cyp2d34, Cyp2d40, Cyp2d9, Cyp2e1, Cyp2f2, Cyp2j6, Cyp2j8, Cyp2r1, Cyp2u1, Cyp39a1, Cyp3a13,
Cyp3a25, Cyp3a57, Cyp46a1, Cyp4a31, Cyp4f13, Cyp4f14, Cyp4f15, Cyp4f17, Cyp4v3, Cyp51, Cyp7a1, Cyp7b1, Cyp8b1, Cyrib, Cys1, Cysltr2, Cystm1, Cyth1, Cyth2, Cyth3, Cyth4, Cytip, Czib, D130043K22Rik, D16Ertd472e,
D17H6S53E, D2hgdh, D3Ertd751e, D430019H16Rik, D430041D05Rik, D5Ertd579e, D630036H23Rik, D630039A03Rik, D6Ertd527e, D8Ertd738e, D930048N14Rik, Daam1, Dab2, Dab2ip, Dact1, Dact2, Dact3, Dad1, Dag1, Dagla, Daglb, Dand5, Dao, Dap, Dap3,
Dapk1, Dapk2, Dapk3, Dapp1, Dars1, Dars2, Daw1, Daxx, Dazap1, Dazap2, Dbf4, Dbi, Dbil5, Dbndd2, Dbnl, Dbp, Dbr1, Dbt, Dcaf1, Dcaf10, Dcaf11, Dcaf12, Dcaf12l1, Dcaf13, Dcaf15,
Dcaf17, Dcaf4, Dcaf5, Dcaf6, Dcaf7, Dcaf8, Dcakd, Dcbld2, Dcdc2a, Dcdc2b, Dck, Dclk1, Dclk2, Dclre1a, Dclre1b, Dclre1c, Dcp1a, Dcp1b, Dcp2, Dcph1, Dcps, Dctd, Dctn1, Dctn3, Dctn4,
Dctn5, Dctn6, Dctpp1, Dcun1d1, Dcun1d3, Dcun1d4, Dcun1d5, Dcxr, Dda1, Ddah1, Ddah2, Ddb1, Ddb2, Ddc, Ddhd1, Ddhd2, Ddi2, Ddias, Ddit3, Ddit4, Ddit4l, Ddo, Ddost, Ddr1, Ddrgk1,
Ddt, Ddx1, Ddx10, Ddx11, Ddx17, Ddx18, Ddx19a, Ddx19b, Ddx20, Ddx21, Ddx23, Ddx24, Ddx25, Ddx27, Ddx39a, Ddx39b, Ddx3x, Ddx3y, Ddx41, Ddx42, Ddx43, Ddx46, Ddx47, Ddx49, Ddx50,
Ddx51, Ddx52, Ddx54, Ddx55, Ddx56, Ddx59, Ddx6, Ddx60, Deaf1, Decr1, Decr2, Dedd, Dedd2, Def6, Def8, Defb1, Defb15, Defb28, Defb50, Degs1, Dek, Dele1, Dennd10, Dennd11, Dennd1a,
Dennd1b, Dennd1c, Dennd2a, Dennd2b, Dennd2c, Dennd2d, Dennd3, Dennd4a, Dennd4b, Dennd4c, Dennd5a, Dennd6a, Dennd6b, Denr, Depdc1a, Depdc1b, Depdc5, Depdc7, Depp1, Deptor, Dera, Derl1, Derl2, Derl3, Derpc,
Desi1, Desi2, Det1, Deup1, Dexi, Dffb, Dgat1, Dgat2, Dgcr2, Dgcr6, Dgcr8, Dgka, Dgkd, Dgke, Dgkg, Dgkk, Dgkq, Dgkz, Dglucy, Dguok, Dhcr24, Dhcr7, Dhdds, Dhdh, Dhfr,
Dhodh, Dhps, Dhrs1, Dhrs11, Dhrs13, Dhrs3, Dhrs4, Dhrs7, Dhrs7b, Dhrs9, Dhtkd1, Dhx16, Dhx29, Dhx30, Dhx32, Dhx33, Dhx34, Dhx35, Dhx36, Dhx37, Dhx38, Dhx40, Dhx57, Dhx58, Dhx8,
Dhx9, Diablo, Diaph1, Diaph2, Diaph3, Dicer1, Dido1, Dimt1, Dio1, Dip2a, Dip2b, Dip2c, Dipk1a, Dipk1b, Dipk2a, Diras2, Dis3, Dis3l, Dis3l2, Disp2, Disp3, Dixdc1, Dkc1, Dkk4, Dlat,
Dlc1, Dld, Dleu7, Dlg1, Dlg2, Dlg3, Dlg4, Dlgap1, Dlgap3, Dlgap4, Dlgap5, Dll1, Dll3, Dlx1, Dlx2, Dlx5, Dmac1, Dmac2, Dmac2l, Dmap1, Dmd, Dmgdh, Dmkn, Dmpk, Dmrt3,
Dmtf1, Dmwd, Dmxl1, Dmxl2, Dna2, Dnaaf1, Dnaaf10, Dnaaf19, Dnaaf4, Dnaaf5, Dnaaf6, Dnah10, Dnah17, Dnah6, Dnah7a, Dnai1, Dnai2, Dnai4, Dnai7, Dnaja1, Dnaja2, Dnaja3, Dnajb1, Dnajb11, Dnajb12,
Dnajb13, Dnajb14, Dnajb2, Dnajb4, Dnajb5, Dnajb6, Dnajb9, Dnajc1, Dnajc11, Dnajc12, Dnajc13, Dnajc15, Dnajc16, Dnajc17, Dnajc18, Dnajc19, Dnajc2, Dnajc21, Dnajc22, Dnajc24, Dnajc25, Dnajc27, Dnajc28, Dnajc3, Dnajc30,
Dnajc4, Dnajc5, Dnajc6, Dnajc7, Dnajc8, Dnajc9, Dnal1, Dnal4, Dnali1, Dnase1, Dnase2a, Dnhd1, Dnm1, Dnm1l, Dnm2, Dnm3, Dnmt1, Dnmt3a, Dnmt3b, Dnpep, Dnph1, Dnttip1, Dnttip2, Doc2a, Doc2b,
Dock1, Dock10, Dock11, Dock3, Dock4, Dock5, Dock6, Dock7, Dock8, Dock9, Dohh, Dok1, Dok4, Dok7, Dolk, Dolpp1, Donson, Dop1a, Dop1b, Dot1l, Dpagt1, Dpep2, Dpf1, Dpf2, Dpf3,
Dph1, Dph3, Dph5, Dph6, Dph7, Dpm1, Dpm3, Dpp3, Dpp7, Dpp8, Dppa5a, Dpy19l1, Dpy19l2, Dpy19l3, Dpy19l4, Dpy30, Dpyd, Dpys, Dpysl2, Dpysl5, Dr1, Dram1, Dram2, Drap1, Draxin,
Drc10, Drc3, Drc4, Drc8, Drd1, Drd4, Drg1, Drg2, Drosha, Dsc2, Dscam, Dscc1, Dse, Dsel, Dsg2, Dsn1, Dsp, Dst, Dstn, Dtd2, Dtl, Dtna, Dtnb, Dtwd1, Dtwd2,
Dtx1, Dtx3l, Dtx4, Dtymk, Duox2, Duoxa2, Dus1l, Dus2, Dus3l, Dus4l, Dusp1, Dusp10, Dusp11, Dusp12, Dusp13, Dusp14, Dusp16, Dusp18, Dusp2, Dusp22, Dusp23, Dusp28, Dusp3, Dusp4, Dusp5,
Dusp6, Dusp7, Dusp8, Dusp9, Dut, Dux, Duxf4, Dvl1, Dvl2, Dvl3, Dxo, Dydc1, Dym, Dync1i2, Dync1li1, Dync1li2, Dync2h1, Dync2i1, Dync2li1, Dynll1, Dynlrb2, Dynlt1, Dynlt2b, Dynlt4, Dyrk1a,
Dyrk1b, Dyrk2, Dyrk3, Dzank1, Dzip1, Dzip1l, Dzip3, E030018B13Rik, E030025P04Rik, E030030I06Rik, E130114P18Rik, E130208F15Rik, E2f1, E2f2, E2f3, E2f5, E2f6, E2f7, E2f8, E4f1, Eaf1, Eaf2, Eapp, Ears2, Ebag9
